lncRNA binding (GO:0106222)
Homo sapiens, miEAA, GO Annotations mature

microRNAs (4):
- hsa-miR-665
- hsa-miR-384
- hsa-miR-185-5p
- hsa-miR-135a-5p
